Organism: Homo sapiens
Source: ChEA3 tissue library, ovary
Content: genes co-expressed with the factor in samples of this tissue

Co-expressed genes (300):
TLCD1, KRT8P8, KRT8P41, RP11-61N20.3, EFHD1, CYCSP39, HMGB1P10, CTD-2576F9.1, KRT8P17, KRT8P43, RP11-529A4.7, FAM131C, RP1-273G13.1, TMA16P1, FOXD3, PPP1R14A, RPL9P31, FNDC10, RP11-10G12.1, CTD-2073O6.1, CLPSL2, RP11-630I5.1, SYNGR3, NPW, KRT18P28,
KRT8P11, RAP1GAP2, RP11-438P9.1, EEF1A2, NKX2-1, RPSAP1, RP11-324J13.1, LKAAEAR1, KRT18P47, RPS7P14, RPS2P7, RP4-641G12.4, HMGN1P35, B4GALNT1, CATSPERZ, FABP5P1, KRT8P20, RP11-81M19.3, AC007365.4, SNRPFP1, FAM241B, COQ10A, EIF4A1P5, TMEM52, HSPB1P1,
KRT18, KCNE2, KRT18P10, RPL23AP97, KRT18P39, KRT8P38, RP11-646D13.1, RPL23AP96, PRDM13, EIF4A1P4, NHLRC1, KRT8, KRT18P25, RP11-345J13.1, PRIM1, PHB1P3, AMOTL2, RPSAP53, EEF1A1P1, KRT8P10, RP11-5P18.10, UCHL1, KRT18P19, SLC25A39, RP11-64K12.1,
AL590762.6, SPATA2, CS, LA16C-349E11.1, CTD-2086L14.1, BARHL2, LRRC10B, NEFH, PRAF2, PPDPF, TRIP10, RASGEF1C, CSH1, AC091654.7, NACA3P, HNRNPUP1, PPIAP9, MAFA, RPSAP14, TM9SF4, MLF2, EIF4A1P6, UNC45A, MRPL10, RPL36AP45,
RPL23AP48, RP11-184C23.1, HNRNPKP5, RP4-612B15.2, OLFM2, TRIM37, AP000350.10, MAEA, AC019050.1, RPS8P10, CIAO1, PLEKHG4, RP11-983G14.3, SOX1, RP11-133K1.1, RPSAP39, GABRA5, CDH24, RPS2, HSPA9P1, RPL36AP39, CAPNS1, OXTR, RPSAP17, MCCC2,
FZD9, RP11-514P8.7, RP11-302I18.1, RP11-123K3.4, MRPL41, RPS24P8, RP11-20O24.1, SSTR5, NAP1L1P3, RP3-476K8.4, RPL7AP58, PSMA2P3, STAG3, CFL1, RP11-79P5.3, SMG8, ARMC10P1, NDUFB10, RP11-107F6.4, KLC2, ARHGEF16, PPIAP3, EIF4A1P2, KRT18P50, OIP5,
RNF208, MAD2L1, TM7SF2, SNRPGP2, AC104843.3, CTA-85E5.6, RAB1B, GNGT2, IQSEC2, NABP2, UQCRFS1P1, TMEM203, RPSAP29, SPATC1L, KRT18P68, FOXRED2, ACTN1, FNTAP1, NELFCD, RP11-417L14.1, KRT8P51, UNG, COX6A1P2, TMEM185B, RP11-214K3.5,
COCH, RPL7AP4, RP11-83M16.3, CABLES2, IQCF2, PRPF19, BMP7, EIF4A2P1, DUXAP4, HMGB1P1, KRTAP5-11, RNF187, AC006033.22, KRT18P35, RPL36AP40, RP11-728L1.1, RP11-360K13.2, IPO4, RP11-286B5.1, RP11-66N5.2, AAAS, NLRP10, PAGE5, RPS2P48, SYNGR4,
RP3-407E4.4, HSPB2, MARK2P13, CTD-3107M8.1, GPKOW, AC004754.3, PRPF38AP2, LIAS, AC073072.7, RP11-621H8.2, RP11-618I10.2, NME1-NME2, RP11-432N13.2, SOX30, AC092641.2, RP11-1O7.1, DDRGK1, RP11-629O19.1, CTD-2228K2.1, KRT18P40, ATIC, RPSAP66, CTC-550B14.1, PEX5, PDLIM7,
RP11-34P1.2, RPL24P2, RPL4P1, RPSAP76, ATP5F1AP2, NFYAP1, TMEM184A, RP11-745A24.2, KB-1683C8.1, SLC25A3, GS1-184P14.2, DBNDD1, POLR2C, RP11-401E9.3, CCL17, RPSAP19, HPDL, AC016561.1, RP11-163O19.8, RPL4P2, PSMD4, RPL41P2, ATP5F1EP2, MS4A6E, RPL36AP15,
TEX13A, ALKBH2, AP000354.2, TMIGD2, RP11-337A23.5, PSMD6, OR7E163P, RCC1, TK1, MYBL2, RPS2P55, CH17-478G19.2, CRYZP2, ESRRAP1, UBE2SP2, PPIAP14, PPIAP31, FABP5P7, PHB1P20, KRT18P18, GEMIN4, HSP90AA1, RPSAP8, RPP25, RP11-435F13.2,
C9orf40, CHMP1A, TRBV20OR9-2, RP11-1134I14.2, RP3-406A7.5, RP11-330L19.1, SLC47A1P1, TCEA1P4, ATOH1, KRT8P7, NETO2, CSH2, HS3ST3A1, TRIM31, NPAS1, HNRNPA1P8, HSPB1P2, NRBF2P4, RP11-849F2.10, MRGBP, RPSAP45, OXA1L, TENT5B, TNNT1, RPL7AP25

Transcription factor: YBX2 (Y-box binding protein 2)
